negative regulation of cellular response to transforming growth factor beta stimulus (GO:1903845)
Mus musculus, miEAA, GO Annotations indirect mature

microRNAs (27):
mmu-miR-1895, mmu-miR-3097-3p, mmu-miR-717, mmu-miR-3473d, mmu-miR-3971, mmu-miR-27b-3p, mmu-miR-5135, mmu-miR-1192, mmu-miR-539-5p, mmu-miR-27a-3p, mmu-miR-292a-5p, mmu-miR-3082-5p, mmu-miR-674-5p, mmu-miR-495-3p, mmu-miR-10a-5p, mmu-miR-290a-5p, mmu-miR-544-5p, mmu-miR-129-5p, mmu-miR-509-5p, mmu-miR-5046, mmu-miR-362-5p, mmu-miR-758-3p, mmu-miR-10b-5p, mmu-miR-339-5p, mmu-miR-146a-5p,
mmu-miR-136-5p, mmu-miR-706
